Organism: Homo sapiens
Source: GTRD 20.06 (part 2 of 9)
Method: at least one ChIP-seq meta-cluster of the factor in the promoter, -1000 to +100 bp from the transcription start site

Bound genes, continued:
PSG5, TP53, EDF1, PRH2, AC015878.2, ENSG00000229249, E2F5, PSPC1, FNDC4, RBBP4, ATXN1L, HADHA, CYP2C8, AC079171.1, WDR43, LCMT2, MTND1P16, MIR4777, MICA-AS1, SH2D3A, PAQR9-AS1, LOC102724877, CLTCL1, ENSG00000279174, TWIST1,
MIR6781, ENSG00000214881, BRMS1, RAB11FIP5, MRPS24, AL034548.1, GFM1, AL136309.4, ENSG00000218732, GPHN, ENSG00000272524, MIR4757, MISFA, ENSG00000280152, GIHCG, DCTN1-AS1, IL17RC, MED19, PKIG, ANKRD40, NGFR-AS1, AC092067.1, RSU1, ENSG00000260608, AHCY,
LINC00896, PPT2-EGFL8, SLC43A3, PATL2, AC005224.1, URGCP-MRPS24, MT-TS1, SYNPO, FZD7, ENSG00000277563, POPDC1, AC011373.1, SELENOO, AC120114.2, AC091544.4, CBX3, RABGGTA, ENSG00000254635, BAG1, MIR3926-2, ENSG00000253047, RPUSD2, IPMK, AC009486.1, ENSG00000277602,
MC5R, AC093503.1, SPINK4, LRP5L, ENSG00000262495, GTF2H2C, LRFN2, CDH11, SMC5, TMEM106B, AL020996.3, ANKS3, ENSG00000235280, DCAF6, ENSG00000283263, AL023803.3, AL049597.2, AC069148.1, RUFY2, ZNF555, PPIAP27, AC013436.1, STS, KIF15, MARCHF1,
ENSG00000248711, TARS1, LINC00877, FKBP9, AC011510.1, SNX16, ENSG00000223669, NEIL3, GLI1, MYL4, ENSG00000235734, SIX5, PRKD2, FAM131B, ENSG00000248275, SH3PXD2A-AS1, KATNB1, STEEP1, MIR4286, SOX30, AP005131.6, RN7SKP235, CNTN4, AC025442.1, PDZD9,
TSPAN13, LYL1, GPS2P2, AC015819.2, TTLL5, PTMS, SMAD3, NCAM1, LOC124904441, FAM86HP, BCCIP, SKIC8, TPI1, RHOC, CHPF, ENSG00000226987, RPSA, YY1, PPP1R12A-AS1, LINC00242, GPHRB, FAHD2A, ENSG00000267239, HLA-B, ADGRG7,
DAPK2, LCP1, AC084082.1, AC005342.1, UBE2E3, ENSG00000280032, PKP4, ARL13B, RNPEP, ENSG00000272800, MIR181A2HG, ENSG00000258352, ZSCAN5A-AS1, Z95624.1, SH3GLB1, ENSG00000234690, PCED1B-AS1, HCCS-DT, ENSG00000280351, AC124283.1, SNHG16, PI4KB, ENSG00000278830, ZNF799, COX5B,
L3MBTL4, ZNF791, MMADHC, ENSG00000258311, ENSG00000274356, PGAP1, SLC35F5, PPIF, TRBV11-3, CAMP, ENSG00000220412, EXOC1, ENSG00000279459, LOC124900245, LOC124900559, CD79B, ENSG00000226067, RNU4-60P, TRABD-AS1, AC009498.1, CNOT12, CTSK, SSMEM1, CLEC2B, MTCYBP1,
RPL36AP20, CCDC148, LINC02074, GPR55, BIN1, AC026787.1, ENSG00000182109, WDR26, RNU6-925P, AC022874.1, INPP5E, RNU6-348P, MTBP, ATP5MC3, C21orf91, BAHCC1, AC114956.1, ENSG00000185168, PTCSC3, THAP2, SLC10A1, TOMM40, ETV2, TRDJ1, CCT6P1,
CUX1, ACTL6A, CENPB, ENSG00000254644, AL162431.1, EOLA1-DT, ADGB, AL596188.1, BDNF, CIMAP1C, FARSA-AS1, ENSG00000255730, RNU6-379P, MIR3650, CYB5D1, SLC25A36, MX2, KCTD14, MIR1205, TLE2, LINC02615, SLC25A21-AS1, ENSG00000226756, YBEY, RNU1-54P,
CDADC1, ENSG00000279579, ENSG00000280129, RN7SL494P, ENSG00000279007, FARS2-AS1, RASSF8-AS1, KCNJ15, IGFL1, RARA, CGRRF1, ENSG00000273331, RPS27AP19, QTGAL, PPP2R1A, C21orf58, AL603840.1, SPMIP4, ATP2B1-AS1, LINC03106, HDGF, RABAC1, AC087521.4, ZNF785, CUL1,
ENSG00000223479, ENSG00000257252, MIR3143, TMEM92, LOC105371062, UMODL1, CALHM6, SLC2A4RG, BKGD, ENSG00000234016, ABCC13, FBXO30, MIR3160-1, EPO, BSPRY, MSX1, LOC101927572, SYCE2, VPS26C, RUSF1, PNLIPRP1, ENSG00000268582, ANKRD31, FBXO22, CXCR4,
MTA1, NEURL4, TSNAXIP1, FGFBP3-AS1, ENSG00000224093, GFPT2, LRRC37B, ENSG00000276116, UCHL5, SNORD5, LINC01890, ENSG00000213786, FOXP1, LIMA1, ARHGAP30, MEX3B, EPM2A, H2AZ1, ZIC4, TRIR, TRIM35, GCAWKR, PTGR3, RN7SL627P, TNFSF13B,
H2BC17, ENSG00000228236, CCDC124, NAALADL1, BEAN1-AS1, ZNF16, CFHR4, ENSG00000261459, CALR3, LINC02210, ZP3, GOLT1B, ATAD3A, OR52E3P, TMPRSS15, ENSG00000231313, LOC124900589, MITF, LRP4, KLHL25, AL365318.1, ZNF429, TTC28, POMT2, ATP2A3,
ENSG00000251360, ENSG00000248215, LINC01180, LINC01410, ENSG00000267422, AC025165.4, ENSG00000219797, ADGRL2, SLC9A3, PSMB4, AC004944.1, STMP1, MBNL1-AS1, SLC16A13, AC010731.2, GMPPA, PSMB3P1, ZNF230-DT, RPS10, ACYP1, CSNK1A1, SALL4, RDH8, CCR5AS, AL009050.1,
ENSG00000235656, ENSG00000227910, RGMB, SEPTIN7P2, PACSIN3, ENSG00000205534, AMPH, RNA5SP184, SNAPC3, RN7SL749P, AMD1, MIR6790, ENSG00000273084, SERINC2, ENSG00000255547, NOPCHAP1, ENSG00000235454, HELLS, PTPN3, ENSG00000249216, NPRL3, AL133260.2, LRRC8B, LTBP1, CORO1A,
BBX, KIFC2, NAT14, LOC100507250, LINC01962, KLF10, RN7SKP276, LINC00692, CWC22, ENSG00000275559, ENSG00000275827, IL13RA1, FAXC, ZNF101, PRRT2, ENSG00000227110, AC103987.2, LINC02068, ENSG00000280400, HYLS1, AC010181.2, AGPAT4, CPB2-AS1, FOXA2, ENSG00000262660,
ENSG00000283554, IGFBP5, ENSG00000179038, TRCG1P, ENSG00000222438, AP2A2, ENSG00000264148, CSNK1G3, MED13L, LOC124902860, B3GLCT, ENSG00000180189, ENSG00000268869, RNF181, KRT8P10, ENSG00000238141, KIFBP, ENSG00000229088, ENSG00000262304, LINC00921, ENSG00000224418, PRELID3A, GPR85, PIGN, NUSAP1,
BORCS7, AC015871.4, LAPTM4B, BPIFB1, KNTC1, TRIP13, GPN3, CSNK1G2, TBCA, ZFHX4, NEU1, ENSG00000228674, AC063923.2, AP3D1, LOC105377205, UPB1, GORASP1, ODR4, AC026785.2, HMGN1P12, FBXO41, TGIF2-RAB5IF, AL163953.1, RANBP2, WASHC4,
GPR15, H3C13, PRPF3, AL355490.2, BAALC, ICMT, EFCAB7, MYL12B, FGF14-AS2, TIE1, PHF24, SPINT2, METTL27, AC245036.5, CARHSP1-DT, ENSG00000250264, ENSG00000229754, ENSG00000257512, LINC00641, LOC101060000, BAZ2B, RASAL2-AS1, ENSG00000263627, AC018635.2, ENSG00000267396,
PFDN2, CD276, XBP1, WDR33, ENSG00000236352, FAM184A, C6orf62, PDLIM4, ZSCAN9, HSD3B7, AL157400.5, IL17RA, TMEM232, CNEP1R1, TPK1, PCLO, HEATR6, MIR30C1, AC002428.1, ENSG00000225185, DENND2A, AP003419.3, ENSG00000203761, YJU2, APLF,
CD70, CHROMR, METTL22, SLC25A14, NUS1, RAE1, IFT57, AFF3, CRACR2B, C1GALT1C1L, RNY1, LINC00616, ENSG00000280363, AL355472.3, CFLAR, FMO4, AL391421.1, GOLGA8A, GOLM2, AC015849.4, MT-TI, VIM-AS1, ZNF850, MYRIP, ENSG00000232380,
FZD6, CHST4, TMEM171, DEDD, FAM133GP, GTPBP3, AC009511.2, PRMT7, NDUFS4, AP006623.1, NUDCD1, FAF1, NADSYN1, NBPF3, SRP19, KLF7, HAVCR1P2, CFAP61, AHCTF1, SNORD83B, APRT, ENSG00000196205, AC015802.5, FBXO44, CLN5,
LINC00632, ENSG00000230098, AC093911.1, AC027281.1, L1TD1, UBLCP1, CASTOR3P, ENSG00000233491, MIR5698, ZNF277-AS1, AP003071.1, ENSG00000280367, MIR4802, ALDH2, STAG2, SSR2, LIPH, RNU6-558P, KIF25, GTF2IP4, SLX4IP, KIF20A, TTC38, ENSG00000254732, PSMB1,
ENSG00000282827, GARIN3P1, DSP-AS1, MYCL, RPL9, FAM3D, GCSAM, CNTLN, ENSG00000280138, LSM1, PSD4, GRIK1-AS3, PROC, FAM161A, RNASEK, ENSG00000274915, FOSB, EXPH5, AL031432.3, DRC4, ENSG00000267335, GAR1, LIMCH1, ENSG00000260285, FCRL1,
CPSF1, YPEL3, GATA1, ENSG00000248909, FBXO47, AOAH, PTENP1-AS, MRGPRG-AS1, AC013565.3, AK5, ZNF516-AS1, AGL, TSPEAR-AS1, SLC38A2-AS1, TSTD3, HNRNPD, DDC, CYP27B1, FCRL2, VTI1A, KIAA1586, DYNC1LI2-DT, ENSG00000273025, PKD2L2, CD200,
ENSG00000233549, ADAMTS15, COMMD9, ENSG00000280226, ENSG00000277426, HSPBP1, PIGV, ASH2L, SLC17A1, TIRAP-AS1, NMRAL1, BX470209.2, RN7SL619P, HK3, GGACT, NEK5, PARP10, SPATA4, AKT2, ENSG00000234060, LINC02076, ZNF385C, PCK2, LOC100129844, ZNF304,
TMBIM1, TRA2A, PIK3R5-DT, LCN12, GSK3B-DT, TSPEAR, APOA1, NFIX, NDUFA9, AC027288.1, ENSG00000228481, RFFL, AMY2B, ZNF547, ENSG00000283321, ENSG00000176654, VPS53, AL358933.1, NCOA3, ENSG00000261831, MRGPRX13P, SHKBP1, ENSG00000225142, MORC3, ZMAT5,
RASGRP4, ENSG00000233381, CHEK1, AGTPBP1, AC087239.1, BTBD9, AC008738.5, ENSG00000239280, AC105180.1, RN7SL57P, ATP13A5, EIF2B3, ENSG00000235945, ATP2B2-IT1, DUSP7, AKTIP, LFNG, PDE2A-AS1, AC020891.1, LOC101927993, MIR548AC, PITPNB, C22orf31, DCLRE1B, DMRTA2,
LOC101927259, LOC105372435, SESN2, RTBDN, ENSG00000224988, MAP3K20, TOMM34, ZNF714, SPIDR, POLR3E, ENSG00000254086, HAMP, SNORA50C, NUDT16L1, ZEB2-AS1, ADAM22, SHROOM3, FARS2, ENSG00000259353, HSD17B3, RAD51D, C1orf21, SLC25A48, NPPB, RNU7-24P,
HERC6, ENSG00000223635, ENSG00000259738, HGF, AC111149.2, HS3ST3B1, HSD17B11, GAS5, USP12, ENSG00000252139, RHOH, AC099681.2, VTA1, NFKBIZ, HMGN1, NOP2, AC007496.2, MXRA7, AC068389.2, ENSG00000272663, LOC124900524, FAM181A-AS1, ENSG00000262703, ENSG00000234062, SLC39A13,
ENSG00000251279, ENSG00000278324, ATP5MC1, THOP1, RNU6-826P, AL133343.1, AC009902.3, AC144450.1, PITRM1, RPL7P44, LINC02321, LOC122539214, RIDA, ACOT6, IDO1, PDGFA-DT, NEK4, ENSG00000254233, ENSG00000231856, MAPK10, LINC00415, RPSAP35, RNU7-27P, PPP1R12B, LINC00339,
RN7SL525P, FDX2, ST6GAL2, ENTR1, IRAK1BP1, ENSG00000280852, PLEKHM2, MRPL28, POLA2, TENM3, OMD, THADA, NSD1, TRIM58, RNU6-1165P, SLC15A3, RAD21-AS1, RLBP1, AC078882.1, MPDU1-AS1, ENSG00000264488, ENSG00000273257, PRELID3B, LOC105369187, TTC21B,
RHOXF1-AS1, FAM184B, GSDMD, MRPL20, LNX2, AC011516.1, AC100872.2, ERRFI1, NDUFB6, CMC1, ENSG00000273432, POLQ, ENSG00000236168, HNF1B, MEST, ENSG00000230710, MTND1P15, TMEM170A, ST3GAL1, IRF2, SLC25A5-AS1, LARS1, PRKG1, ENSG00000283515, SP6,
AC136475.7, ENSG00000201423, AC118755.1, ENSG00000119812, ENSG00000277757, CHERP, MTG1, RCOR3, RNU2-49P, SLC71A3P, GNAT1, URB2, ZFYVE26, AL139142.1, CHCHD7, EGR1, MIR5189, ENSG00000259380, ENSG00000230216, MLF1, UBAP2, WASHC2FP, ANKRD53, NEMF, ENSG00000270605,
CD48, SNRNP27, H2BC12, AC103858.1, TMC8, ENSG00000250045, PRIMPOL, ZNF557, LINC00469, SIRPA, TRAJ10, CIZ1, WDR54, CLK4, MESD, MTUS2, ENSG00000169093, TDRG1, H3P41, ENSG00000239719, AC083900.1, IRAK2, SNORA61, DNASE2B, GSK3B,
NIPBL, GDF15, HM13-AS1, AC092994.1, MAS1, AC011511.3, SLC25A5P5, NDUFAF8, ENSG00000253633, RPL35AP6, SFTPB, LOC101927822, LOC101927702, SCUBE1-AS1, LENG8-AS1, FHL2, ENSG00000264058, LINC01535, LOC105369736, C12orf75, ENSG00000184220, CELF2, TMEM86A, FGB, ENSG00000259992,
SNX29, AL138966.2, ENSG00000247324, ENSG00000271855, HMGB1P39, RPH3A, HSPE1, TDRKH, TUBA4A, RPL31P5, ARHGAP18, ENSG00000257953, TOX-DT, VIPR2, PLCB4, RIPK1, ENSG00000217718, ENSG00000255585, RPL7AP4, OR13Z3P, AC091182.2, FBLN1, ADCY3, RPL12, ERICH5,
METRNL, DLX5, ENSG00000279491, ICAM1, XKR6, BORA, CLSTN1, SULT1B1, ENSG00000226900, CHCT1, ENSG00000258048, RAB19, H1-8, THAP8, NOAZFP, FAR2-AS1, DAAM2, ENSG00000273433, NCOA2, PTPN7, EIF2S1, ZNF19, CMBL, DCAF5, DAPP1,
RPH3AL, AC090116.1, RAB30-DT, GLUL, TMEM214, ENSG00000233457, RNA5SP50, ENSG00000226229, ENSG00000230690, CPLX2, TLCD4, ENSG00000275688, MIF4GD, GRB2, DDX41, AC010425.1, DEXI, IFRD2, HEATR5A, RNU6-20P, ENSG00000226072, STK16, AL109914.1, AQP1, STN1,
AP000879.2, ZNF322, ENSG00000259788, ENSG00000269181, AC009088.2, AP005329.3, HYMAI, PAM, AL049796.1, TRAPPC2B, SYP, ADGRL3, SNX13, CAST, ORC4, ENSG00000269998, NOM1, LRRC59, MTCO3P12, PNISR, ACVR2A, MIR7973-1, ENSG00000227262, SPCS1, MIR3908,
STK17A, RNF24, ENSG00000259669, ENSG00000280554, ZNF763, CCNF, ENSG00000246095, EPB41L1, ATP8B3, LINC01892, RALGPS1, AC010335.1, AC112219.2, ENSG00000204872, AP003501.1, ENSG00000270090, ENSG00000256028, C1GALT1C1, TEP1, LINC01392, SLC5A4-AS1, EML6, BCAP29, ENSG00000258689, CCDC142,
SYNRG, SUPT16H, POC1B-GALNT4, VSIG4, EIF2B5, RN7SL172P, NUGGC, RNH1, RPL35AP29, ENSG00000249673, SPCS3, GSAP, ENSG00000250385, AC096920.1, AK2, LOC102723324, MIR4665, MIR6882, PTP4A2, CENPV, RPSAP4, FER, PLK3, HDAC11, AL445645.1,
ATP1B1, ENSG00000227722, ADGRF4, TTC41P, CSF3, SMARCD2, SH2D7, ALDH7A1, MORN3, PGM2, BCL7A, IFITM1, U91328.3, AL596094.1, ENSG00000255427, PHLDB3, ENPP2, SYT2, ETFDH, ENSG00000270069, ZNF77, KYAT1, BMI1, FGF2, NEXN,
FOSL2-AS1, GRAP2, ENSG00000272645, DFFA, ENSG00000255254, LINC01409, CHST12, OTUD6B-AS1, CSF1, POLR1A, AL121892.1, ENSG00000275254, ABCD2, GADL1, RNY4, LCLAT1, ENSG00000274922, BNIP3P1, ENSG00000234535, DEF6, SOAT2, EIF3J, PLA2G4A, RBM14-RBM4, TMEM177,
RNU5D-1, KATNBL1, LOC124904613, ENSG00000274259, CLBA1, IL12A-AS1, SVOP, HOXC6, PSMB2, ROR2, CSGALNACT2, ENSG00000271404, ENSG00000228144, ACTA2, ZNF789, RSPH3, APELA, TCERG1, H4C5, TVP23C-CDRT4, DVL1, C3orf80, AKNAD1, BCRP3, LDAF1,
ENSG00000215440, WRAP53, LOC388248, LNX1, OR2Q1P, IGSF8, LOC100129923, AC027575.2, PLAAT5, LOC105379178, PRTG, RNA5SP298, AL356310.1, HMGN2P26, PLPP6, UBE3C, LOC101929297, TVP23C, PLXNC1, ENSG00000212127, PLPPR3, CLK1, FLT3, ITPKA, ZDHHC6,
SRC, RPS13, KLHL6-AS1, ENSG00000224078, RNU4-14P, SLC16A5, UBE2V2, DCAKD, CD101, SLC66A1, SNORA84, JMY, MIR4453HG, C9orf43, MPIG6B, AL121970.1, KCNIP1-OT1, CLCN6, ZMYM5, MILIP, PPFIA2, GAS1, EFHB, AL691515.2, ENSG00000265451,
RPS27AP6, ENSG00000283108, AC006238.1, AC092673.1, TMEM106C, TMTC4, MFF-DT, ICA1L, H1-4, LMNTD1, MIPEP, KASH5, B4GALT6, RB1, IL18RAP, ENSG00000221753, AL360093.1, FNTB, LOC100289230, LINC01550, SNORD35B, KDF1, ENSG00000279366, CCT6P3, TMEM175,
NACAP2, ENSG00000269588, TNRC6A, KMT5B, MON2, WDR86, ENSG00000227737, NGFR, SPATS2L, SETBP1-DT, KDM5C, CASTOR1, ENSG00000265118, ARFGEF1, ENSG00000258728, ATP6V1D, DUSP19, ENSG00000266042, EPB41L2, FAM87B, PSMD12, ZBED4, AC147067.1, CDT1, PHPT1,
HOOK1, DDT, LINC01602, PSMA6, TREML2, RPL32, SGK3, NCAPD3, UNC119, ENSG00000256637, ZBTB44-DT, ENSG00000229468, ENSG00000265453, ZFAND4, DHX8, ACVR1C, CCNC, ENSG00000268750, OR6P1, C8A, RNU6-874P, LOC105375635, ENSG00000255236, AC093752.2, ANKK1,
RASSF1-AS1, ZNF639, APRG1, ENSG00000267334, RABEPK, AKAP13, SYCN, RPL7, ZNF492, ENSG00000279977, REL-DT, NSFL1C, RMND5B, LGI1, BLTP3B, LINC02941, CYB561, SFXN3, PCNX3, RIPOR3-AS1, LINC02421, LIM2, NCK2, AL158817.1, ZNF333,
P4HA1, TBC1D16, PMP22, TOP2B, SREK1IP1P2, MAP3K5-AS1, LINC00926, ENSG00000257986, LRRC8E, GGPS1, U2AF1, PEAK3, WEE1, FBXO4, AC108868.2, MCTP2, LINC00174, NOX1, C11orf68, IQGAP1, MEPCE, MBTPS2, SF3B4, MIR4421, SNORD14,
TMEM140, ATM, PSKH1, LOC105375743, ENSG00000232412, ENSG00000260350, LONRF2, ENSG00000178882, ZNF385A, PTGES3L, LOC105372710, TBC1D10A, RNU6-1315P, ENSG00000250815, BICD1, ZBTB25, RNU1-73P, RPLP0P12, ENSG00000230201, SNORA81, AL033384.1, NKX2-3, TCIM, TAAR3P, NUDT18,
AC010422.4, AC007099.2, RN7SL173P, AC103719.1, ASAP1, ZNF687-AS1, NBPF1, ENSG00000226209, ATL1, AC007014.1, ENSG00000254310, ENSG00000243766, AC011815.1, ENSG00000251844, LYSMD3, C16orf95-DT, POLN, ENSG00000234927, LINC01162, ENSG00000256742, BFSP2, OR5G3, TNFSF10, OXA1L, ENSG00000186047,
MTNAP1, RDH10, SERP2, GPX1, LOC105379327, NCBP2L, TMEM181, RN7SL700P, MS4A6A, ENSG00000233858, LOC105372107, ARHGAP42, ST7L, SP1, CIR1P1, SHTN1, AATBC, HTR7P1, NRSN2-AS1, SLX9, VWA8, BATF2, ZDHHC13, PDCD4, AC005306.1,
MLF2, KANSL1L, ENSG00000217488, KDM3B, H2BC8, CBLL1, PGAP3, AL358115.1, ENSG00000250573, ENSG00000279330, LSP1, ARRDC3-AS1, SNX8, PPM1G, MARF1, ZNF827, TRIM45, ENSG00000228407, LINC01826, ENSG00000229276, PPP1R2, ENSG00000231071, GUSB, AC124944.1, AAAS,
HMGN5, SERINC1, TRIB2, CLYBL, SPMIP6, DLG1-AS1, LRRC46, PPIL4, FAM219B, CMTM6, NUP205, RASAL2, Z97205.1, SNORD65, ATP6V0D1, SLCO3A1, HOXA1, MTND4P24, ENSG00000282996, AC007881.3, AP000721.2, CHCHD3, AC113146.1, ZNF329, ENSG00000230910,
DENND10, AP000692.2, NFKBIL1, AC011473.2, RPL3P4, MYLK, C17orf107, NREPP1, ENSG00000224555, AP001458.1, SLC28A2-AS1, PITPNA-AS1, AL158071.4, LONRF3, CTPS1, ENSG00000234233, RNA5SP402, LINC01485, ENSG00000226468, AC116351.2, SRGAP1, CHMP4C, PRKCZ, GIGYF2, MIR6508,
ILDR2, MGST2, MIR4300HG, TXNRD3, ENSG00000235189, C12orf56, AC068790.4, TZMP1, INF2, TRIM27, MIR4256, AC118754.2, STAT5B, TRAPPC3L, SNORD118, UBAC2, LOC124900449, ANXA10, ENSG00000232493, UBXN2B, ENSG00000267097, CITED2, ENSG00000226386, PRSS8, PAN2,
ENSG00000259461, USP33, C1orf226, ENSG00000249888, FBXO3, LINC01925, AC011524.1, PIGF, ITGB1, ENSG00000280362, ENSG00000271048, POFUT2, AC242842.1, ZFX-AS1, IDH1, PEPD, ADAP1, ENSG00000260103, ARFGEF2, ENSG00000237025, CROCCP3, SLC35D2, RPS13P8, ENSG00000225885, RNASEL,
RNU6-620P, ENSG00000224563, ENSG00000251003, AC099343.2, CCDC17, ZNRF3, AC078909.1, LOC124904686, CPEB3, ENSG00000233885, PPIAP68, HSPH1, LEMD2, SDHAP1, IFT80, IDS, NEK7, KMT5AP2, PHF11, TMEM59, RAD51, NFXL1, SNORD26, GYPC, SCAF8,
ZNF552, ENSG00000279244, AF213884.3, RETREG1-AS1, BMS1, LINC02897, ZNF436-AS1, USP7, AL359697.1, AC073957.2, MIR4515, CCDC138, MIR5689HG, MAP4K1, RN7SL652P, EIF2AK3-DT, AC242426.3, EFNA4, PIRAT1, RN7SL591P, FAH, RRAS2, TNKS2-DT, GNRHR2, DNAJC1,
SERPINF1, CCNG2, LOC105370473, DGCR2, GLB1, CWF19L2, SLC25A16, ENSG00000267477, CCR3, LGALS9C, SNED1, CYP2C18, GCLC, ZNF511-PRAP1, MNAT1, ENSG00000260714, MYO1B-AS1, ZNF704, CDNF, ENSG00000271049, SMIM35, RNA5SP41, ZDHHC9, COQ10B, GALK1,
ENSG00000274381, TET3, ENSG00000253691, FHOD1, CFAP65-AS1, BOC, LPIN1, ENSG00000235944, AC027237.4, PHC3, AC002456.1, DDIT4-AS1, MTND3P23, BPESC1, RNY4P10, SEC23A-AS1, HRC, ENSG00000274150, LOC105378933, WASH3P, ZXDB, ENSG00000258590, SNORA5A, UBQLN2, PDZD8,
AL357078.1, CHRM3, CCDC106, KGD4, DNAAF5, IQGAP2, GLT8D2, ENSG00000278877, EEF1E1, WDR27, PDXP, MECP2, CLN8, ENSG00000274500, CYP2E1, DUSP13B, LINC02242, AL450344.3, SLC2A8, IRF2BP1, ENSG00000261067, LOC105371757, HNRNPH1, LOC124900399, GPBP1L1,
ZCCHC14, COX6CP14, LOC124903031, AC034102.6, NPW, LCN8, TTC28-AS1, MVB12B, ZNF622P1, TIGD7, CLIC4, BAG6, RNASEH2B, PALS1, CAB39P1, NDUFV2, OR2K2, AKAP5, HSD52, ZNF337, TXNDC5, BRD4, NDNF, ENSG00000255364, ZNF326,
WDR97, LSM11, BNIP3P34, AL589843.1, ENSG00000248867, MT-TQ, APEX2, TPRG1, GATD1, TMED9, CSNK1D, GPD1L, ARHGEF9, VTRNA2-1, PRSS53, ENSG00000234274, ABHD18, POPDC1-AS1, ADM, ENSG00000234568, KRTAP19-3, MS4A3, AC099541.1, GPHRA, CD69,
SLC6A6, MDM2, CARD19, GTF2B, ENSG00000277782, ELOA, TAMALIN, STRBP, RDH5, CCDC74A, RYK, ENSG00000279246, RN7SL28P, ARHGAP15, ENSG00000266270, ABL1, HMGN2, RNF113A, ENSG00000280302, RFX2, DUSP16, SERPINI1, STT3B, NAT10, ROBO4,
C8orf82, EGFL6, RRS1-DT, STYXL1, NAT8, CCNT1, AC008840.1, GDNF, ICAM3, RPL26P28, CYB5R5, SRSF9, LINC00561, ENSG00000246334, ADD3, CEP83-DT, B9D1, AL354919.2, NSD3, RNF169, ENSG00000224521, NALF1, ENSG00000228999, TMEM158, ENSG00000181135,
LOC124902904, STARD5, ATG13, SAP30BP-AS1, ENSG00000268903, ENSG00000259784, NAA50, PSTPIP1, FBXO27, RPL36P11, LRIG1, IKBIP, AC077690.1, ENSG00000242759, CEMIP, DCAF7, SNHG12, ISL2, PSME4, PAX3, PYCARD-AS1, NCOR2, UBA5, MTND4LP7, ENSG00000271727,
ENSG00000261645, ZNF20, DYNC1LI1, RBP2, CPA4, HAVCR1, RNU6-720P, TMEM51-AS1, ENSG00000256189, ENSG00000249301, SASH1, DRG1, ACAD10, H3C6, RHNO1, ENSG00000259984, AP001330.4, TAF10, CALCRL, AC027801.1, ZBED5, WSB1, ELOVL7, PLEKHA4, LMTK2,
PRMT5, TGOLN2, MB21D2, MIR2355, AL035420.3, KIF26A, EML2, INAFM1, FBXW11, AC004053.1, PRDX4, TBL3, ENSG00000170647, ENSG00000258657, ENSG00000259786, PMM1, RNU6-41P, TEX28, ISOC2, AL731684.1, MTRF1L, SCARNA13, SNORA1, ZNF740, NR5A2,
TMEM101, AC022392.1, TMEM35B, ENSG00000004866, NRP1, ENSG00000237021, ENSG00000253552, ENSG00000230039, ZNF689, ENSG00000272931, RAI14, RNU7-49P, LOC101929270, AC005549.1, MSANTD2, AL359694.2, LIME1, MIR3945, SNORD43, MRPL13, MIR802, HINT1, ACADS, TERF2, ENSG00000240471,
ENSG00000158169, ASMER1, PYURF, ENSG00000257228, VPS36, LUZP2, HNRNPA1P29, ENSG00000233825, ASIC3, TMEM186, TNFSF13, BCAS1, AC092140.1, ENSG00000277288, KRTAP5-3, DNAH10, ELN, AC087521.3, LINC02112, SLC22A4, WDR35-DT, PURB, ENSG00000263934, AL138767.2, NAA30,
HECW1, TENT5A, NDUFS5, MTERF3, PLVAP, C8G, MRPL37, NDUFV1-DT, SELENOK, GLI3, USP6NL, TSC22D4, LOC100129554, PRDX6, SLIT3, RARG, NSA2, AC023906.3, AC016737.2, SPMAP2L, PPARGC1A, PYHIN1, ENSG00000228340, RFC1, H3C11,
AURKB, ENSG00000273299, IER3, PGCKA1, SCNN1B, ZNF512B, PLAA, WDR49, TP53INP2, AKIRIN2, AIF1, CASP3P1, CASZ1, PDE7B-AS1, SNAPC4, DDX27, PPP1R16A, ENSG00000223117, UBAP1, NGDN, ENSG00000260927, UBE4B, LIN7A, NAPSB, ARL5C,
ABHD8, AC090181.2, ENSG00000279781, ARHGEF26, ENSG00000253843, IER2, ENSG00000257360, AC244453.2, WDR11, PCED1A, PKMYT1, DOCK9, ENSG00000250644, CLEC4GP1, RNA5SP503, EEIG1, BCDIN3D, ENSG00000250546, ZC3H7B, TAS2R2, CYTH4, DDX39B, LOC105369995, PAPPA, SNRNP35,
ENSG00000280417, LINC02410, LIX1, P2RX2, AC012368.1, CYBB, ZBTB7B, AP005210.1, ENSG00000279223, RPL9P16, FAM21EP, BMP8B, LINC02642, ENSG00000225370, ADTRP, ENSG00000241411, MSC, ANGEL2, PITX3, TRIM15, ADAR, MCRIP2, B3GNT7, SNORA80B, ENSG00000253981,
ENSG00000230061, ENSG00000257991, AC114489.1, CXCL2, ENSG00000254974, LAIR2, BBS1, AC104836.1, UBXN11, EFCAB10-AS1, SPAG7, ENSG00000238220, EGFL8, RELCH, DHX30, KDM2A, DSCC1, ZNF664, PRXL2A, PHIP, ENSG00000271002, VPS33B, RNU6-425P, KHDRBS2, ABHD17B,
MAFF, GCC1, RERG-AS1, TIGD6, SFXN5, USP43, ENSG00000232875, LINC01433, ENSG00000242041, ACTR1B, AL024474.2, ZNF207, TTLL7, TBX15, ENSG00000279656, CD72, RHEX, LY6E, MIR205HG, FITM2, CLCN4, SEMA3D, HIRA, BAIAP2-DT, KHDRBS3,
ENSG00000218261, TNK1, AC020891.2, NOL11, ENSG00000260899, ANKRD42-DT, ENSG00000261420, KANSL1-AS1, INSYN2A, TPGS1, ENSG00000164053, ENSG00000265342, ENSG00000278332, AC093281.1, RNF214, ENSG00000261002, NKAIN4, ARHGAP23, RPUSD4, ENSG00000237637, AC023481.1, ENSG00000233437, ANAPC15P2, EPS8L1, RNU6-1299P,
ACKR3, ENSG00000253882, AC090922.1, ZNF205, ENSG00000274322, AC009446.1, TOMM6, ZNF514, ENSG00000249746, VDAC2, AC008250.2, MIR3153, LOC124902453, IGF2R, ENSG00000279575, ITGB4, RUNX2, NANOS2, ENSG00000279722, ENSG00000273536, PRKAB1, AC015911.3, SPDEF, ENSG00000249056, AC006116.5,
LINC01511, EME2, ENSG00000279879, LINC01506, RNU6-399P, ATRAID, SEMA6C, VAMP4, MTMR8, RTL10, PITX1, HOXB6, ATP6AP2, AC010319.4, AC020917.2, PEAK1, CABS1, ENSG00000256566, CCDC86P2, DEPP1, IQCH, SUGCT, ENSG00000259821, MEGF6, EDEM1,
PLXNA2, SMC1A, ENSG00000279016, LINC02583, ENSG00000273948, SNCAIP-AS3, RTN3, SDCCAG8, LOC107984399, HRK, RNA5SP68, RFC5, CIAPIN1, AL355297.3, THBS3, AC010327.5, L3MBTL3, HIBCH, HIPK3, HERPUD2-AS1, HSPA1L, PRKDC, SLC6A13, ELP6, AC020917.3,
ENSG00000267199, EML1, MRPS5, APOB, ENSG00000278482, FAM149B1, USP5, SPIN4, TMCC1-DT, GMFB, FAM174A, ENSG00000240350, HAR1B, AC108727.1, CCDC125, ACSS3, LAMTOR3, HNRNPM, SPTA1, ENSG00000232722, LINC00867, ENSG00000271474, MIR103A2, MIR548V, RNU2-37P,
SLC1A4, AFG3L2, RNU6-323P, LOC107986951, NIPAL1, RAB11B, INPP5J, CH25H, ENSG00000279407, NDRG1, ENSG00000281348, ZNF397, MYO1H, AL031123.2, EMG1, RNF19B, LITAFD, SEZ6, PARD3, SNORD27, FKBP4, CRTC1, ENSG00000141858, TIMD4, ENSG00000277269,
MRPS11, LPGAT1, GSTO2, ZNF346, CEPT1, HNRNPL, C22orf23, ENSG00000227371, AC090229.1, MRPL39, AP003550.1, FCF1, GTF2E1, ENSG00000228201, RN7SL153P, LIG1, GUCA1B, UBL5, VAV3, ENSG00000268107, XXYLT1-AS1, STRIP1, RGS4, NRGN, ATF4,
DPY19L1, SLC52A2, HOXB9, LILRA5, RN7SKP114, UBE2L3, AC010273.2, ZNF841, TELO2, ENSG00000254719, LOC124900886, P2RY1, OAT, PSMG1, TTC5, ABHD2, CCDC85A, DNAJC11, LINC00574, PALD1, ETF1, C9orf152, ENSG00000276678, SLC24A2, ENSG00000225665,
LMAN2L, RUVBL2, ENSG00000267512, LOC107984948, NELFE, TIAL1, LINC02465, CCDC85C, NOS1AP, CAMTA2, MNS1, TMEM38A, SLC39A10, ENSG00000251298, LOXHD1, ENSG00000254569, ENSG00000204060, LNP1, ARFIP2, ENSG00000272438, KHDC1L, SELENOW, PSEN2, AKAP8, ZNF142,
LINC02018, SECISBP2L, NCAPD2, SHLD1, SEC14L2, EEPD1, GID8, GYPE, LRPAP1, PIM1, PROS1, ENSG00000275201, MIR4733, TMEM89, DYNLRB2, FBXO8, AC005379.1, HS1BP3-IT1, CYP2R1, MIR6499, LOC102724323, SGSM2, TMEM51, AL928654.2, BMX,
CCDC92, ENG, IPPK, PPP1R37, SERPINB6, ENSG00000277072, C17orf75, RNU2-17P, LOC101927018, NOX5, FARSB, AL162591.2, ABCD3, S100A11, UFL1, ATP5F1BP1, MKRN2, ENSG00000229626, EMC10, NKTR, TRIM2, STK25, SMAD6, TCP1, ANO10,
AC021016.3, CEP85, ENSG00000253196, TAAR6, ERICH6B, ENSG00000277577, SNORA63B, RNU6-308P, RAB39B, ENSG00000275400, TRAV2, AC012313.7, TNFRSF11A, DOCK8, MBLAC1, GRSF1, ANKRD36C, LOC100421775, PLCG1, AC100830.2, PHF3, MTND4P28, MUC1, ENSG00000248517, AC020658.3,
MRPL57, FEM1C, C14orf119, TMBIM4, RNU6-856P, SPIB, AC010333.3, C1QTNF1-AS1, EML5, INTS13, DNAAF8, ENSG00000250938, NDUFB2-AS1, MIR548AL, ENSG00000279422, SCAP, PHKA2, AC128687.2, AGBL2, AL357033.3, ENSG00000249679, SEMA5A, ENSG00000272192, ORAI1, RNU4-2,
AOC1, YKT6, CFAP299, FNIP2, ENSG00000271849, ZNF649-AS1, IL21R, RPL37A, QTRT1, AC135178.6, MIR5094, RN7SL63P, SNX5, ENSG00000213118, RUMY2, RPL21P31, ENSG00000231978, STT3A-AS1, SMCHD1, RNASEH1, VAMP8, WNT10B, MPV17, AC135012.1, NKG7,
SLC16A4, RNU6-919P, TFG, DPF3, FOLR1-AS1, ENSG00000228437, F5, ENSG00000253720, ENSG00000242198, ENSG00000273217, ASB14, SLC12A9, AC005544.1, DUSP3, GSX1, ENSG00000250400, TAF5L, HOATZ, MRPL41, VPS13A-AS1, ENSG00000254987, ATP1A4, ANK2, AL359764.1, VWA3A,
AC128709.3, AC027801.4, ENSG00000261303, LYSET, YEATS2, AC012557.2, AL645608.1, FGFR1, TPM3P9, RPS6KB2, AL590483.2, H2AJ, DMRTB1, SYN2, AC093249.2, AC098828.2, SPATA13-AS1, ZNF460-AS1, VCAN-AS1, SERPINA1, FZD1, DNAJC18, CADPS2, TXNDC15, VAV3-AS1,
HNF1A, ACTRT3, AC104961.1, MRPL34, SLCO5A1-AS1, FAU, RNA5SP493, ENSG00000226515, Telomerase-vert, HIPK1, DNAJA1, ENSG00000228044, NTMT1, BFSP1, ENSG00000283299, BOD1, HACD2, MRPL35P2, AL109811.4, GTF2IRD1P1, FAM66B, ENSG00000260007, SMYD3, ALDH1L1-AS2, SLC6A9,
RALB, EOLA1, AC087477.4, CDYL2, EXOC4, VASH2, MYCBP, RNU6-813P, MIR4434, PRSS27, PCYOX1, RN7SL43P, ZNF503, SYNGAP1, MEF2D, MORN5, AC108134.2, MIR6799, SLX4, AL590302.1, LINC02168, ZIC1, AC009720.1, PCGF5, AC019254.1,
PCSK5, MRFAP1L2, NFKBID, CFL2, DCAF16, ENSG00000198948, LY75, AC004946.2, ENSG00000229999, KCNE1, PDE8A, AC015849.2, JUNB, KDM7A, LOC105378242, RAD51AP1, LPCAT3, ENSG00000281126, RPL22L1, PRKX, TPM2, SEPSECS, SUPT5H, RELB, AMFR,
RPL35AP4, TRPV2, CEP70, SMLR1, RRN3P1, CEP63, LINC02266, MUC6, ENSG00000269019, SETD3, ENSG00000279340, VIM, TMEM141, ENOX1, LDB1, NKAPP1, AKR1C1, CHML, PLAC8, ARL2BP, WDR74, MACIR, FGF18, COX5A, RAET1E-AS1,
ENSG00000258959, KIAA1191, ZNF473, ELAVL4, TMX1, ENSG00000228420, KRTAP12-3, BCR, ENSG00000227799, MYOF, CST13P, RN7SL380P, KLHDC4, ENSG00000254483, DNAJA4, ZFP30, ENSG00000226664, ENSG00000249423, SLC38A8, LINGO1-AS2, CTXN3, MYNN, ENSG00000273015, SBF2, RAP1GAP,
ANKRD19P, ZDHHC5, ANPEP, H2AZ2, LOC124903436, ZHX1-C8orf76, AC244517.11, THUMPD3-AS1, ENSG00000215785, AC111182.1, LINC01825, UGT2B15, FBXO16, ALPK1, SYTL1, CFAP161, RNU6-657P, RNU1-42P, ENSG00000248406, LOC124900275, CLIP4, TMEM120B, ENSG00000234142, AC020922.4, DNAJC21,
CYP4F36P, PNP, XRCC5, P2RY2, PEX19, NLE1, SRP14, KMO, SCRG1, GADD45G, ORC3, LINC02289, PRRT1, ENSG00000250025, CREB3L3, CROCC, NTRAS, RPL21P122, CTSG, SUGT1P4-STRA6LP-CCDC180, ELOVL6, LINC02639, IFI44L, AC007570.1, RRN3,
AC022201.2, ACSBG2, USHBP1, TTPA, SYCP2L, SH3BGRL, GZMB, ERBIN, ATG101, PPP1R18, ZSCAN20, KHDRBS1, ENSG00000228432, LOC124900271, PDE2A, RNA5S11, MFSD1, ENSG00000279907, CENPA, RTRAF, CCDC110, MAPK9, TANC2, RNU4-88P, ZNF22-AS1,
LINC00654, AL591222.1, LYSMD1, ENSG00000259753, DUT, CES2, HS3ST1, SLC12A2, TGFB3, ENSG00000283187, ENSG00000159216, SP5, ENSG00000228015, GATAD2B, SBNO1, PRPF39, ENSG00000259983, AC018359.1, AL356311.1, BTK, HDAC4, AL627230.4, CLECL1P, CALY, CCDC194,
ENSG00000232909, PTBP1, INO80B, CES5A, TBC1D20, ENSG00000279859, CAMK2G, FNDC3B, ENSG00000232857, C3orf62, ATCAY, PAQR5, ENSG00000256500, MZT2B, C7orf25, ENSG00000279021, NUDT17, ENSG00000224222, HNRNPA1, B3GAT3, BRD1, AC007991.3, THAP1, RNU1-38P, LAMP5,
IFNA2, ZNF747-DT, RPL34P28, TRIM80P, LRRFIP2, AC245041.2, ZDHHC24, ATP8B1-AS1, FXR2, GPLD1, MIR4664, ENSG00000231529, SAMD14, TIGD2, CD27-AS1, FLRT3, HLA-A, FXNP2, CAMK1, LINC00184, UBOX5-AS1, HTR2A, KCTD6, AC012506.2, ERGIC1,
NUAK2, ENSG00000279176, EMP1, MAPDA, ENSG00000183122, PPID, RNU1-76P, GNB1-DT, NLRP14, AC079313.2, ZNF767P, RNA5SP441, LINC02367, NUDT13, SNX27, ENSG00000278400, DIP2A, MEGF11, ENSG00000250692, SNRPB, HYOU1, IGLL1, CCDC175, LOC124903667, RNU6-179P

Factor: CEBPA (CCAAT enhancer binding protein alpha)
